# Y-shaped link assembly

Organism: Drosophila melanogaster
Source: Gene Ontology annotations
Aspect: biological process
Evidence codes: NAS non-traceable author statement

The aggregation, arrangement and bonding together of a set of components to form a Y-shaped link. Two distinct protein complexes are known to be involved in proper linker assembly: the MKS complex and the NPHP complex. Improper assembly of Y-shaped links may cause malfunctioning of the transition zone as a molecular gate.

Genes annotated directly (5):
- Mks1 (Meckel syndrome, type 1): involved in, NAS PMID:27577095
- tctn (tectonic): involved in, NAS PMID:27577095
- B9d2 (B9d2): involved in, NAS PMID:27577095
- B9d1 (B9d1): involved in, NAS PMID:27577095
- Cc2d2a (Coiled-coil and C2 domain containing 2A): involved in, NAS PMID:27577095

Complexes and other annotated entities (1):
- MKS complex: involved in, NAS PMID:27577095

Identifier: GO:1905350
Synonyms: Y-shaped link formation
Parent terms: is a protein-containing complex assembly
